HTR2B
Homo sapiens, Harmonizome dataset Pathway Commons Protein-Protein Interactions

5-hydroxytryptamine (serotonin) receptor 2B, G protein-coupled. This gene encodes one of the several different receptors for 5-hydroxytryptamine (serotonin) that belongs to the G-protein coupled receptor 1 family. Serotonin is a biogenic hormone that functions as a neurotransmitter, a hormone, and a mitogen. Serotonin receptors mediate many of the central and peripheral physiologic functions of serotonin, including regulation of cardiovascular functions and impulsive behavior. Population and family-based analyses of a minor allele (glutamine-to-stop substitution, designated Q20*) which blocks expression of this protein, and knockout studies in mice, suggest a role for this gene in impulsivity. However, other factors, such as elevated testosterone levels, may also be involved. [provided by RefSeq, Oct 2011] (NCBI Entrez Gene Database, 3357)

Link: http://www.ncbi.nlm.nih.gov/gene/3357
Set type: interacting protein
Association: protein-protein associations from low-throughput or high-throughput protein-protein interaction data
Measurement: association by data aggregation

Genes (7):
GNA11, MPDZ, ONECUT1, SNTA1, AGTR1, LNX1, GNAQ
